negative regulation of intracellular signal transduction
Drosophila melanogaster, Gene Ontology annotations

Any process that stops, prevents or reduces the frequency, rate or extent of intracellular signal transduction.

Identifier: GO:1902532
Synonyms: down regulation of intracellular signal transduction; down regulation of intracellular signaling chain; down-regulation of intracellular signal transduction; down-regulation of intracellular signaling chain; downregulation of intracellular signal transduction; downregulation of intracellular signaling chain
Parent terms: is a negative regulation of signal transduction; is a regulation of intracellular signal transduction
Regulates: negatively regulates intracellular signal transduction
Child terms with annotated genes: negative regulation of TOR signaling (21); negative regulation of intracellular steroid hormone receptor signaling pathway (3); negative regulation of hippo signaling (50); negative regulation of canonical NF-kappaB signal transduction (3); negative regulation of MAPK cascade (54); negative regulation of small GTPase mediated signal transduction (9); negative regulation of phosphatidylinositol 3-kinase/protein kinase B signal transduction (10); negative regulation of SMAD protein signal transduction (1); negative regulation of stress-activated protein kinase signaling cascade (3); negative regulation of cAMP/PKA signal transduction (7); negative regulation of endoplasmic reticulum unfolded protein response (2); negative regulation of signal transduction by p53 class mediator (2); negative regulation of cell cycle checkpoint (1); negative regulation of intrinsic apoptotic signaling pathway (6)
Aspect: biological process
Evidence codes: IEA electronic annotation

Genes annotated directly (3):
- Cul1 (Cullin 1): involved in, IEA
- park (parkin): involved in, IEA
- Spred (Sprouty-related protein with EVH-1 domain): involved in, IEA

Further genes annotated to more specific terms (148):
Ack, Akt, alph, AMPKalpha, aos, aPKC, Arf1, ArfGAP1, armi, Atg1, Atg9, ATPsynD, BI-1, Bruce, cact, Cbl, Cdk7, CG10298, CG11596, CG13293, CG15547, CG17917, CG6005, CG6180, CG7054,
CG7378, ci, Cka, CkIalpha, Corp, cpa, cpb, cv-c, dachs, Dad, Diap1, dj-1beta, Dlg5, Dlish, dnc, ds, ebi, ex, Fgop2, flw, fmt, gig, Gp93, Herc4, Hipk,
Hr4, HUWE1, ics, Iml1, JMJD6, jub, kappaB-Ras, Kcmf1, krz, lic, LKRSDH, lncRNA:acal, LRR, Lztr1, Mekk1, mir-14, MKP-4, Mkp3, Mnat9, mnb, Mnn1, Mob4, mts, Nil, nmdyn-D6,
Nprl2, Nprl3, Opa1, p38b, par-1, Patronin, Pde11, Pde1c, Pde6, Pde8, Pde9, Pdk1, peb, Pebp1, PIP4K, pn, poe, pont, POSH, Pp2A-29B, PpV, PRAS40, Prosap, Pten, PTP-ER,
Ptp61F, puc, PXo, Rala, Rap1, RapGAP1, raskol, Rassf, raw, Rheb, RhoGAP5A, RhoGAP92B, Rnf146, RpL10Ab, S6kII, Sac1, Sesn, Sik2, Sik3, SkpA, sl, Slmap, slmb, Smurf, Src64B,
stck, sti, Strip, Strn-Mlck, sty, Su(dx), TBC1d7, TER94, tor, trbl, Tsc1, tum, Ubc6, Ufd4, uri, Urm1, Usp5, Usp7, wap, wdb, Wdr59, wrd, Zyx
